Organism: Caenorhabditis elegans
Source: Alliance of Genome Resources disease annotations
Evidence codes: IEA electronic annotation

Associated genes (2):
- nte-1 (Patatin-like phospholipase domain-containing protein ZK370.4): implicated via orthology, IEA based on PNPLA6 (Hsa), sws (Dme)
- nte-2 (Putative patatin-like phospholipase domain-containing protein M110.7): implicated via orthology, IEA based on PNPLA6 (Hsa), sws (Dme)

Disease: Gordon Holmes syndrome
An inherited metabolic disorder characterized by progressive cognitive decline, dementia, hypogonadotropic hypogonadism, and variable movement disorders resulting from disordered ubiquitination that has material basis in homozygous or compound heterozygous mutation in the RNF216 gene on chromosome 7p22.1.
Identifier: DOID:0111587
Synonyms: CAHH; cerebellar ataxia and hypogonadotropic hypogonadism; cerebellar ataxia-hypogonadism syndrome; deficiency of luteinizing hormone-releasing hormone with ataxia; GDHS; LHRH deficiency and ataxia
Parent terms: is a autosomal recessive disease; is a cerebellar ataxia; is a hypogonadotropic hypogonadism; is a inherited metabolic disorder
